microRNA set: Pld5
Species: Mus musculus
Database: miEAA, miRTarBase mature

microRNAs (13):
mmu-miR-181a-5p, mmu-miR-327, mmu-miR-466l-5p, mmu-miR-129-5p, mmu-miR-5130, mmu-miR-28c, mmu-miR-3057-5p, mmu-miR-466i-5p, mmu-miR-1897-5p, mmu-miR-466k, mmu-miR-466d-5p, mmu-miR-1224-5p, mmu-miR-28b
